PMC8287676-12967 2021 2986 MOESM2 ESM.xlsx-337 Genes-337 Genes In Both 620-Genes Panel And MSK-IMPACT SIK1
Homo sapiens, Enrichr library Rummagene kinases

Study: PMC8287676
Set type: gene sets mined from supplementary tables of open-access papers
Resource: https://rummagene.com/

Genes (34):
- ABL1 (ABL proto-oncogene 1, non-receptor tyrosine kinase)
- ARID1A (AT-rich interaction domain 1A)
- AURKB (aurora kinase B)
- BCL2L11 (BCL2 like 11)
- BTK (Bruton tyrosine kinase)
- CD276 (CD276 molecule)
- CDKN2A (cyclin dependent kinase inhibitor 2A)
- CSF1R (colony stimulating factor 1 receptor)
- DNMT1 (DNA methyltransferase 1)
- EPCAM (epithelial cell adhesion molecule)
- ERCC5 (ERCC excision repair 5, endonuclease)
- FBXW7 (F-box and WD repeat domain containing 7)
- FLT1 (fms related receptor tyrosine kinase 1)
- GNA11 (G protein subunit alpha 11)
- HGF (hepatocyte growth factor)
- IKBKE (inhibitor of nuclear factor kappa B kinase subunit epsilon)
- JAK1 (Janus kinase 1)
- KLF4 (KLF transcription factor 4)
- MAPK1 (mitogen-activated protein kinase 1)
- MITF (melanocyte inducing transcription factor)
- MYD88 (MYD88 innate immune signal transduction adaptor)
- NOTCH2 (notch receptor 2)
- PAK5 (p21 (RAC1) activated kinase 5)
- PIK3C2G (phosphatidylinositol-4-phosphate 3-kinase catalytic subunit type 2 gamma)
- PLK2 (polo like kinase 2)
- PTCH1 (patched 1)
- RAD51C (RAD51 paralog C)
- REL (REL proto-oncogene, NF-kB subunit)
- RUNX1 (RUNX family transcription factor 1)
- SHQ1 (SHQ1, H/ACA ribonucleoprotein assembly factor)
- SOX2 (SRY-box transcription factor 2)
- SYK (spleen associated tyrosine kinase)
- TNFAIP3 (TNF alpha induced protein 3)
- VHL (von Hippel-Lindau tumor suppressor)
